microRNA set: MYCL
Species: Homo sapiens
Database: miEAA, miRTarBase mature

microRNAs (6):
- hsa-let-7c-5p
- hsa-miR-335-5p
- hsa-miR-4328
- hsa-miR-4506
- hsa-miR-2053
- hsa-miR-569
